Transcription factor: ZNF684 (zinc finger protein 684)
Species: Homo sapiens
Database: ChEA3 tissue library, urinary
Content: genes co-expressed with the factor in samples of this tissue

Co-expressed genes (300):
LIPT1, RP11-362F19.2, ANAPC1P1, GUSBP5, SLC9B1, FLACC1, ZCWPW2, TM4SF20, TEDDM1, TMPRSS12, ADCY10, CCDC158, RGPD4, AL356289.1, CFAP299, AC006026.1, PDC, C2orf15, NME9, RP11-310N16.1, AC073052.1, NKIRAS1, RPL6P2, MISO1, LRIT3,
RPL18AP7, ASB14, RP5-966M1.7, LEKR1, HNRNPA1P39, AC144530.1, OCLM, EFHB, ERMN, RP11-690I21.1, AGBL4, PP2D1, CD160, ZG16, AC010886.2, AL590235.1, EIF2S2P2, GS1-304P7.2, EEF1B2P7, RBM44, LRRC66, PRORY, AC006335.11, NLRP11, LRRC34,
AGGF1P10, RPL23AP30, LRRIQ3, STXBP3, ABCG5, CRIPTOP6, RP11-624D20.1, POU1F1, EEF1A1P25, VPS26BP1, AOX3P, HSPA8P19, RP4-635A23.4, C3orf49, LYG2, NR1I3, PABPC1P7, EIF2S2P5, MTCO1P14, OR7E100P, RP11-529H22.1, DPRXP1, AC098614.2, AL023875.1, TAFA1,
HNRNPDLP2, MTND5P16, RP11-214J9.1, GRK4, APOBEC4, GMCL1P2, RP11-453E17.4, PABPC1P1, RP11-588L15.1, SERBP1P5, NPM1P39, MTND2P23, PTGES3P2, RP11-142L1.3, CTD-2651B20.5, RP4-700A9.1, RP11-592P9.3, RP11-157F20.1, RPL17P17, RRH, RP11-334A14.2, RP11-392O18.2, RP11-731J8.1, CCDC121, AC006994.3,
NDUFB4P1, MTCO1P46, RP4-635A23.3, AC140076.1, VPS26AP1, GAPDHP27, RP11-568G11.4, MTND5P25, HTR5BP, RP11-730A19.5, RP11-739N20.3, CBX5P1, AC068724.1, TPM3P7, IMPG2, MTND2P14, FCF1P7, TMPRSS11CP, DUTP1, MTND3P10, RP11-536L3.4, GTF2A1L, AC108868.3, KLHL2P1, MTND4P23,
YBX1P3, SETP10, GDI2P2, CFAP57, AC066615.1, RP11-451F14.1, MTND4P26, RP11-478C1.8, RP11-386I14.3, RP11-55C6.1, ANKRD55, MORF4L1P1, RP11-420C9.1, TBCAP3, SUMO1P2, AC019070.1, RP11-50D9.4, AC006994.1, RP11-341N2.5, DDX50P1, TATDN3, MTATP8P1, TIGD4, RP11-231E6.3, NPM1P41,
RP11-390G14.1, RP11-206F17.2, ZNF2, RPL21P23, MTCO3P42, OR4F13P, RP4-713B5.2, RP11-359I18.1, RP11-382D8.3, CIR1P2, MAEL, HMGB3P14, DNAAF10, HNRNPA1P66, AC074367.1, SETP12, RAD51AP1P1, RP11-568K15.2, ZNF90P1, FREM3, HMGN1P8, RP11-641C17.2, RP11-311B14.1, RP11-211A18.2, RP1-206D15.5,
WDR17, COPS8P2, PPP1R8P1, GAPDHP48, RP11-674E16.1, LRRC39, KCTD6, AGGF1P3, SPMIP3, RP11-365D23.4, AL365181.1, RP11-203F10.6, NPM1P29, GAPDHP39, ATP6V0E1P2, HSPE1P13, MTAPP2, HSPE1P25, RP11-271C24.3, RPSAP16, RPL21P32, RP11-330C7.3, FTH1P3, RP11-580P21.1, AC008074.5,
HSPE1P19, RP11-641C17.4, GAPDHP33, GAPDHP49, FTOP1, PJVK, RP11-551G24.2, NDST3, SYCP1, HMGB3P9, TXNP6, RP11-101O6.2, AC016577.1, PCARE, DDX59, SLC2A3P2, RP11-182I10.1, LIAS, CETN4P, PTPN2P1, DBT, TRIM42, RPS3AP12, AC019097.7, CALR4P,
AC007256.5, RP11-488L18.6, FAM204BP, STX19, RP11-384A12.1, RPS7P15, UBE2V1P2, PLSCR2, LAMTOR5P1, ETNPPL, ELOCP19, FAM194C, DYDC1, RP4-657E11.10, RPSAP21, MSTN, DNAJC19P5, RP11-537I16.2, ATP1B1P1, AC009302.2, WDR64, SLC25A14P1, NAP1L4P1, MTND5P28, RP11-378J18.6,
SPDYA, GAPDHP32, RP11-320P11.1, MTATP6P22, RP11-641C17.3, RP11-296O14.2, AC097721.1, CTD-2206N4.4, RP11-775J23.2, ANKRD45, AC073069.2, AC018463.4, RP11-608O8.2, MTND1P34, RP4-798A17.5, FABP7P1, PRR23C, RP11-231P20.6, MRPS18AP1, RP11-545A16.3, AC104651.3, AC069063.2, DUTP6, PTTG2, RPL23AP17,
RPL23AP36, PDCL3P4, RP11-134N8.2, NDUFAF4P4, MICOS10P4, HSPA8P18, RPL7L1P9, WDR82P1, SNX5P1, AC012065.5, TMEM17, RPL23AP40, CH17-13I23.1, RP11-341G5.2, RP11-255E6.5, FNBP1P1, LRRC2, RP11-537E18.1, RPL31P20, ELOCP21, MTND4P16, RP11-809N15.3, CATSPERE, RP11-272L13.4, PDZD9
